# epithalamus mantle layer

Organism: Mus musculus
Source: Alliance of Genome Resources curated wild-type expression
Aspect: anatomical structure

Genes expressed here (8):
- Cntn2 (contactin 2): (TS23, RNA in situ) PMID:21267068
- Smad2 (SMAD family member 2): (TS20, immunohistochemistry) PMID:12799085
- Nwd2 (NACHT and WD repeat domain containing 2): (TS23, RNA in situ) PMID:21267068
- Prox1 (prospero homeobox 1): (TS22, immunohistochemistry) PMID:17117441; (TS22, RNA in situ) PMID:17117441
- Cables1 (CDK5 and Abl enzyme substrate 1): (TS23, RNA in situ) PMID:21267068
- Tesc (tescalcin): (TS23, RNA in situ) PMID:21267068
- Lix1 (limb and CNS expressed 1): (TS23, RNA in situ) PMID:12638132
- Sik1 (salt inducible kinase 1): (TS23, RNA in situ) PMID:21267068

Identifier: EMAPA:17533
Parent terms: part of epithalamus
